miR-323-3p
Mus musculus, TargetScan Mouse

Method: predicted from conserved seed matches in 3' UTRs; 8mer sites are usually the strongest, then 7mer-m8 and 7mer-A1

Predicted targets whose best site is 7mer-1a (184):
Phf8 Kmt2e Lrrc42 Srpk1 Esco1 Rnf103 Cul2 Onecut3 Wipf3 Paip1 Mb21d2 Grem2 Ints1 Gls Ankrd28 Gfod1 Tmem106b Eda Comtd1 Tmem65 Spx Klf3 Mtpn Rbm25 Rhot1
Arhgef11 Adnp Rps6ka3 Wnt5a Kcng3 Slc22a23 Rap1gap2 Ddx31 Entrep2 Ube2f Gramd1a Smurf1 F13a1 Pspc1 Ppfibp1 Rheb Rasal2 Zfp281 Edn2 Golph3 Zfp326 Ski Dnmt3a Efna3 Spag5
Dab2ip Eml5 Ifrd1 Zc3h7b Chuk Fbrsl1 Zcchc14 Cul4a Strbp Mphosph9 Ralgps1 Abhd13 Ago2 Cdc42bpb Uqcrfs1 Hp1bp3 Lmo7 Nudt5 Rab5b Ube2b Col3a1 Brd10 Kpna4 Zfp24 Nasp
Septin7 Sptssa Dnajc25 Tmem33 Emc4 Parp8 Cnga3 Kctd1 Wdr20 Fam114a1 Syde2 Chrm2 Cavin2 Hnrnpd Zfand5 Kcnj6 Fzd5 Mfsd2a Col25a1 Setd2 Rab8b Scn3a Nrk Glce Gas2l3
St3gal6 Ing5 Arnt2 Abi2 Zfp804a Tspan3 Zc3h12b Hic2 Dkk2 Chmp5 Bri3 Mapkapk5 Enah Csmd1 Dmrt2 Megf9 Phactr4 Tsc22d2 Myo1b Naa30 Gabbr2 Prickle1 Dctn4 Wee1 Mob1b
Gpr22 Nab1 Efnb1 Tmem242 Ric1 Hnrnpll 1110032F04Rik Elf1 Cyth3 Sp4 Rpp14 Sin3a Gpsm2 Prr12 Chd1 Ndst1 Cabp7 Strn Tmem126a Prdm4 Pikfyve Dagla Psmc6 Strn3 Prps1l3
Atp13a3 Dcun1d1 Ndfip1 Kcnh7 Sestd1 Rnf34 Grem1 Adipor2 Gm6133 Mcmbp Cept1 Sntg1 Pcsk1 Ptgr3 Nln Ing2 Esrra Slc6a5 Fbxo3 Carf Pxdc1 Phlpp1 Vapb Pdzd8 Npr3
Apoo Golm2 Mmp14 Sec63 Lysmd3 Pld5 Ppp1cc Mxd1 Map3k2

Predicted targets whose best site is 7mer-m8 (136):
- Adam10 (a disintegrin and metallopeptidase domain 10)
- Adamtsl1 (ADAMTS-like 1)
- Ago4 (argonaute RISC catalytic subunit 4)
- Anxa13 (annexin A13)
- Arhgap44 (Rho GTPase activating protein 44)
- Arhgef37 (Rho guanine nucleotide exchange factor 37)
- Arx (aristaless related homeobox)
- Atrx (ATRX, chromatin remodeler)
- BC004004 (cDNA sequence BC004004)
- Bcl2l11 (BCL2 like 11)
- Cacna1c (calcium channel, voltage-dependent, L type, alpha 1C subunit)
- Calm3 (calmodulin 3)
- Camta1 (calmodulin binding transcription activator 1)
- Cand1 (cullin associated and neddylation disassociated 1)
- Cbx5 (chromobox 5)
- Ccnd2 (cyclin D2)
- Cdkn1b (cyclin dependent kinase inhibitor 1B)
- Cggbp1 (CGG triplet repeat binding protein 1)
- Cntnap5a (contactin associated protein-like 5A)
- Cpeb4 (cytoplasmic polyadenylation element binding protein 4)
- Creb1 (cAMP responsive element binding protein 1)
- Crebl2 (cAMP responsive element binding protein-like 2)
- Dcx (doublecortin)
- Dip2c (disco interacting protein 2 homolog C)
- Dpp10 (dipeptidylpeptidase 10)
- Dstyk (dual serine/threonine and tyrosine protein kinase)
- Egr3 (early growth response 3)
- Elk3 (ETS transcription factor ELK3)
- Emsy (EMSY, BRCA2-interacting transcriptional repressor)
- Etv3 (ets variant 3)
- Fam135a (family with sequence similarity 135, member A)
- Fam204a (family with sequence similarity 204, member A)
- Fap (fibroblast activation protein)
- Fhip2a (FHF complex subunit HOOK interacting protein 2A)
- Foxp2 (forkhead box P2)
- Frk (fyn-related kinase)
- Fut9 (fucosyltransferase 9)
- Galnt1 (polypeptide N-acetylgalactosaminyltransferase 1)
- Gatad2b (GATA zinc finger domain containing 2B)
- Ggnbp2 (gametogenetin binding protein 2)
- Glis3 (GLIS family zinc finger 3)
- Hdgfl3 (HDGF like 3)
- Hipk1 (homeodomain interacting protein kinase 1)
- Hipk3 (homeodomain interacting protein kinase 3)
- Hnrnpk (heterogeneous nuclear ribonucleoprotein K)
- Insyn2b (inhibitory synaptic factor family member 2B)
- Irf2bpl (interferon regulatory factor 2 binding protein-like)
- Jph3 (junctophilin 3)
- Kctd16 (potassium channel tetramerisation domain containing 16)
- Kdm7a (lysine (K)-specific demethylase 7A)
- Klhl3 (kelch-like 3)
- Lca5 (Leber congenital amaurosis 5 (human))
- Lcor (ligand dependent nuclear receptor corepressor)
- Lrp12 (low density lipoprotein-related protein 12)
- Lrrc4 (leucine rich repeat containing 4)
- Lrrn1 (leucine rich repeat protein 1, neuronal)
- Lypla1 (lysophospholipase 1)
- Maml3 (mastermind like transcriptional coactivator 3)
- Man1a (mannosidase 1, alpha)
- Map3k3 (mitogen-activated protein kinase kinase kinase 3)
- Map4k4 (mitogen-activated protein kinase kinase kinase kinase 4)
- Map4k5 (mitogen-activated protein kinase kinase kinase kinase 5)
- Mapk6 (mitogen-activated protein kinase 6)
- Mitf (melanogenesis associated transcription factor)
- Msl3 (MSL complex subunit 3)
- Mylip (myosin regulatory light chain interacting protein)
- Myt1l (myelin transcription factor 1-like)
- Nfia (nuclear factor I/A)
- Nfix (nuclear factor I/X)
- Nol4 (nucleolar protein 4)
- Npas3 (neuronal PAS domain protein 3)
- Nppc (natriuretic peptide type C)
- Nr4a2 (nuclear receptor subfamily 4, group A, member 2)
- Nr6a1 (nuclear receptor subfamily 6, group A, member 1)
- Nras (Nras proto-oncogene, GTPase)
- Nrg1 (neuregulin 1)
- Onecut2 (one cut domain, family member 2)
- Otud5 (OTU domain containing 5)
- Pcbp1 (poly(rC) binding protein 1)
- Pcbp2 (poly(rC) binding protein 2)
- Pde4b (phosphodiesterase 4B, cAMP specific)
- Pde4d (phosphodiesterase 4D, cAMP specific)
- Pgrmc2 (progesterone receptor membrane component 2)
- Phf12 (PHD finger protein 12)
- Phf20 (PHD finger protein 20)
- Pik3c2b (phosphatidylinositol-4-phosphate 3-kinase catalytic subunit type 2 beta)
- Pja2 (praja ring finger ubiquitin ligase 2)
- Pnisr (PNN interacting serine/arginine-rich)
- Ppp1cb (protein phosphatase 1 catalytic subunit beta)
- Ppp1r14c (protein phosphatase 1, regulatory inhibitor subunit 14C)
- Prpf40a (pre-mRNA processing factor 40A)
- Ptbp2 (polypyrimidine tract binding protein 2)
- Ptpn9 (protein tyrosine phosphatase, non-receptor type 9)
- Rap1b (RAS related protein 1b)
- Rap1gds1 (RAP1, GTP-GDP dissociation stimulator 1)
- Rbm27 (RNA binding motif protein 27)
- Rfx3 (regulatory factor X, 3 (influences HLA class II expression))
- Rimoc1 (RAB7A interacting MON1-CCZ1 complex subunit 1)
- Rnf11 (ring finger protein 11)
- Rnf145 (ring finger protein 145)
- Rnf152 (ring finger protein 152)
- Rnf20 (ring finger protein 20)
- Rnf214 (ring finger protein 214)
- Rock1 (Rho-associated coiled-coil containing protein kinase 1)
- Sall3 (spalt like transcription factor 3)
- Senp7 (SUMO1/sentrin specific peptidase 7)
- Sertad2 (SERTA domain containing 2)
- Slain1 (SLAIN motif family, member 1)
- Slc30a7 (solute carrier family 30 (zinc transporter), member 7)
- Slitrk3 (SLIT and NTRK-like family, member 3)
- Smad2 (SMAD family member 2)
- Smad5 (SMAD family member 5)
- Smc3 (structural maintenance of chromosomes 3)
- Snx27 (sorting nexin family member 27)
- Spty2d1 (SPT2 chromatin protein domain containing 1)
- Suco (SUN domain containing ossification factor)
- Sumo1 (small ubiquitin-like modifier 1)
- Taf12 (TATA-box binding protein associated factor 12)
- Tbc1d30 (TBC1 domain family, member 30)
- Tet2 (tet methylcytosine dioxygenase 2)
- Tgfb2 (transforming growth factor, beta 2)
- Timp3 (tissue inhibitor of metalloproteinase 3)
- Tmem164 (transmembrane protein 164)
- Tnfsf11 (tumor necrosis factor (ligand) superfamily, member 11)
- Trappc10 (trafficking protein particle complex 10)
- Ube2w (ubiquitin-conjugating enzyme E2W (putative))
- Yaf2 (YY1 associated factor 2)
- Yod1 (YOD1 deubiquitinase)
- Zbtb16 (zinc finger and BTB domain containing 16)
- Zbtb20 (zinc finger and BTB domain containing 20)
- Zfhx3 (zinc finger homeobox 3)
- Zfhx4 (zinc finger homeodomain 4)
- Zfp365 (zinc finger protein 365)
- Zfp395 (zinc finger protein 395)
- Zfp706 (zinc finger protein 706)
- Zmym2 (zinc finger, MYM-type 2)

Predicted targets whose best site is 8mer (133):
Dnaaf9, Khdrbs1, Hspa12a, Celf2, Tcf4, Rock2, Pou4f2, Igsf3, Fbxo8, Lmo3, Ulk2, 5730455P16Rik, Atp1b1, Adipor1, Med12l, Cox11, Mideas, Syncrip, Pappa2, Dock4, Prdm11, Sorcs1, Runx1t1, Ints7, Cep70,
Appl1, Atp11a, Arid1b, Pak5, Ryk, Ube2q1, Fam13a, Pcmt1, Brinp1, Vsnl1, Als2, Calb1, Gnaq, Dnajc6, Ikzf2, Pdzd2, Zyg11b, Efcab14, Anxa7, Mtch2, Aftph, Syt14, Psme3, Commd8, Kitl,
Gclm, Ube2k, Enox1, Fnip1, Kcnb1, Slc13a1, G3bp2, Auts2, Pum1, Rsbn1, Lmln, Ddn, Camk4, Cbfa2t2, Hk2, Tmeff2, Tmprss11e, Hmgcs1, Poc5, Clock, Mtmr2, 5330438I03Rik, Ptpn2, Eif1, Nfyb,
Krit1, Klf11, Pals2, Ubap2, Ago1, Invs, Pex13, Gad1, AI597479, Rc3h2, Btla, Epha5, Thap2, Ctdspl2, Osbpl8, Xylt1, Sbno1, Mme, Fgfr1, Plppr5, Tbl1xr1, Mix23, Nlk, Kalrn, Thsd7a,
Fubp1, Mab21l1, App, Pcdh8, Rictor, Zfp148, Pbx3, Lpar4, Snai2, Npvf, Phf20l1, Ppp4r2, Rnf217, Cdc27, Adgrl3, Srek1ip1, Arl1, Kras, Gnai1, Golim4, Snrk, Trps1, Shtn1, Mmrn2, Flrt3,
Gja1, Rora, Atf1, Ccdc177, Fmr1, Kmt2c, Gnptab, Pkn2
